# glucuronosyltransferase activity (GO:0015020)

Organism: Danio rerio
Source: FishEnrichr library GO Molecular Function 2018
Set type: genes annotated to a Gene Ontology molecular function

Genes (25):
- b3gat1a (beta-1,3-glucuronyltransferase 1 (glucuronosyltransferase P) a)
- b3gat1b (beta-1,3-glucuronyltransferase 1 (glucuronosyltransferase P) b)
- b3gat2 (beta-1,3-glucuronyltransferase 2 (glucuronosyltransferase S))
- b3gat3 (beta-1,3-glucuronyltransferase 3 (glucuronosyltransferase I))
- b4gat1 (beta-1,4-glucuronyltransferase 1)
- ext1a (exostosin glycosyltransferase 1a)
- ext1b (exostosin glycosyltransferase 1b)
- ext1c (exostoses (multiple) 1c)
- ext2 (exostosin glycosyltransferase 2)
- large1 (LARGE xylosyl- and glucuronyltransferase 1)
- large2 (LARGE xylosyl- and glucuronyltransferase 2)
- ugt1a1 (UDP glucuronosyltransferase 1 family, polypeptide A1)
- ugt1a4 (UDP glucuronosyltransferase 1 family, polypeptide A4)
- ugt1a7 (UDP glucuronosyltransferase 1 family, polypeptide A7)
- ugt1ab (UDP glucuronosyltransferase 1 family a, b)
- ugt1b1 (UDP glucuronosyltransferase 1 family, polypeptide B1)
- ugt1b2 (UDP glucuronosyltransferase 1 family, polypeptide B2)
- ugt1b7 (UDP glucuronosyltransferase 1 family, polypeptide B7)
- ugt2b3 (UDP glucuronosyltransferase 2 family, polypeptide B3)
- ugt2b6 (UDP glucuronosyltransferase 2 family, polypeptide B6)
- ugt5a4 (UDP glucuronosyltransferase 5 family, polypeptide A4)
- ugt5a5 (UDP glucuronosyltransferase 5 family, polypeptide A5)
- ugt5b2 (UDP glucuronosyltransferase 5 family, polypeptide B2)
- ugt5c3 (UDP glucuronosyltransferase 5 family, polypeptide C3)
- ugt5e1 (UDP glucuronosyltransferase 5 family, polypeptide E1)
